Organism: Rattus norvegicus
Source: miEAA, GO Annotations indirect mature

microRNAs (8):
- rno-miR-29a-3p
- rno-miR-676
- rno-miR-106b-5p
- rno-miR-222-3p
- rno-miR-221-3p
- rno-miR-24-3p
- rno-miR-98-5p
- rno-miR-29c-3p

microRNA set: Bcl-2 family protein complex (GO:0097136)
